# Gross obesity

Organism: Homo sapiens
Source: DisGeNET, all sources
Class: Disease or Syndrome

Score below 0.1, mostly text-mined (12):
FZD4, LPAR3, LGR6, MRAP2, MRGPRX3, MRGPRX4, GPR151, OXER1, GPRC6A, MRGPRX1, VN1R17P, GPR166P

UMLS: C0857116
